Organism: Rattus norvegicus
Source: miEAA, Cellular miRNAome Highly expressed mature

microRNAs (12):
rno-let-7c-5p, rno-let-7f-5p, rno-miR-100-5p, rno-miR-181a-5p, rno-miR-191a-5p, rno-miR-205, rno-miR-21-5p, rno-miR-22-3p, rno-miR-27a-3p, rno-miR-31a-5p, rno-miR-92a-3p, rno-miR-99b-5p

microRNA set: Highly expressed in Urothelial cell
